Organism: Homo sapiens
Source: Harmonizome dataset COMPARTMENTS Curated Protein Localization Evidence Scores
Set type: cellular component
Association: protein-cellular component associations by integrating evidence from manual literature curation
Measurement: association by literature curation

Genes (12):
- APOA5 (apolipoprotein A5)
- APOC2 (apolipoprotein C2)
- APOA4 (apolipoprotein A4)
- APOA2 (apolipoprotein A2)
- APOH (apolipoprotein H)
- APOB (apolipoprotein B)
- APOE (apolipoprotein E)
- APOC1 (apolipoprotein C1)
- APOC3 (apolipoprotein C3)
- LPL (lipoprotein lipase)
- APOBR (apolipoprotein B receptor)
- LSR (lipolysis stimulated lipoprotein receptor)

Gene list: chylomicron
A large lipoprotein particle (diameter 75-1200 nm) composed of a central core of triglycerides and cholesterol surrounded by a protein-phospholipid coating. The proteins include one molecule of apolipoprotein B-48 and may include a variety of apolipoproteins, including APOAs, APOCs and APOE. Chylomicrons are found in blood or lymph and carry lipids from the intestines into other body tissues. (Gene Ontology, GO_0042627)
